GO term: U12-type spliceosomal complex
Species: Danio rerio
Database: Gene Ontology annotations
Description: Any spliceosomal complex that forms during the splicing of a messenger RNA primary transcript to excise an intron; the series of U12-type spliceosomal complexes is involved in the splicing of the majority of introns that contain atypical AT-AC terminal dinucleotides, as well as other non-canonical introns. The entire splice site signal, not just the terminal dinucleotides, is involved in determining which spliceosome utilizes the site.
Identifier: GO:0005689
Synonyms: minor (U12-type) spliceosomal complex; minor spliceosomal complex
Parent terms: is a spliceosomal complex
Child terms with annotated genes: U12-type catalytic step 2 spliceosome (1)
Aspect: cellular component
Evidence codes: IBA biological aspect of ancestor; IEA electronic annotation

Genes annotated directly (2):
- snrpd2 (small nuclear ribonucleoprotein D2 polypeptide): part of, IEA
- zcrb1 (zinc finger CCHC-type and RNA binding motif 1): part of, IEA; IBA

Genes annotated directly: part of, IBA (6):
- snrnp35 (small nuclear ribonucleoprotein 35 (U11/U12))
- zmat5 (zinc finger, matrin-type 5)
- lsm7 (LSM7 homolog, U6 small nuclear RNA and mRNA degradation associated)
- snrpg (small nuclear ribonucleoprotein polypeptide G)
- rnpc3 (RNA-binding region (RNP1, RRM) containing 3)
- sf3b1 (splicing factor 3b, subunit 1)

Further genes annotated to more specific terms (1):
- rbm48 (RNA binding motif protein 48)
